Organism: Homo sapiens
Source: MSigDB 2026.2.Hs, GO biological process

Members (217):
ADAM10, ADAM17, ADAM8, ADGRE2, AIF1, AKIRIN1, ALOX5, ANO6, ANXA1, APP, AZU1, BSG, BST1, C1QBP, C3, C3AR1, C5, C5AR1, C5AR2, CALCA, CALR, CAMK1D, CCL1, CCL11, CCL13,
CCL16, CCL19, CCL2, CCL21, CCL22, CCL23, CCL24, CCL25, CCL26, CCL27, CCL28, CCL3, CCL4, CCL4L2, CCL5, CCL7, CCL8, CCN3, CCR1, CCR2, CCR5, CCR6, CCR7, CD300H, CD4,
CD74, CH25H, CHGA, CKLF, CMKLR1, CORO1C, CREB3, CSF1, CSF1R, CTSG, CX3CL1, CX3CR1, CXADR, CXCL10, CXCL11, CXCL12, CXCL13, CXCL16, CXCL17, CXCL3, CXCL5, CXCL6, CXCL8, CXCL9, CXCR1,
CXCR2, CXCR3, CXCR4, CYP7B1, DAPK2, DDT, DEFA1, DEFA1B, DEFA4, DEFB104A, DEFB104B, DEFB124, DEFB131A, DNM1L, DPEP1, DPP4, DUSP1, EDN1, EDN2, EDN3, EDNRB, F2RL1, F7, FFAR2, FLT1,
FPR2, GAS6, GBF1, GPR15LG, GPR183, GPR25, GPR35, GREM1, HMGB1, HSD3B7, IL10, IL12A, IL16, IL17RA, IL17RC, IL23A, IL34, IL6, IL6R, ITGB2, JAM3, JAML, KIT, KLRC4-KLRK1, KLRK1,
LGALS3, LGALS9, LGMN, LYN, LYST, MAPK1, MAPK3, MCU, MDK, MICOS10-NBL1, MIF, MIR223, MMP2, MOSPD2, MPP1, MSMP, MSTN, MTUS1, MYO1F, NBL1, NCKAP1L, NEDD9, NINJ1, OXSR1, PADI2,
PDE4B, PDGFB, PERP, PF4, PF4V1, PGF, PIK3CA, PIK3CD, PIK3CG, PIKFYVE, PIP5K1C, PLA2G1B, PLA2G7, PLEC, PPBP, PPIA, PPIB, PTK2, PTK2B, PTN, PTPRO, RAC1, RAC2, RARRES2, RIN3,
RIPOR2, RPS19, S100A12, S100A14, S100A7, S100A8, S100A9, SAA1, SBDS, SCG2, SERPINE1, SLAMF8, SLC12A2, SLC8B1, SLIT2, SPI1, SRP54, STAP1, STK39, SWAP70, SYK, TAFA4, TGFB2, THBS1, THBS4,
TIRAP, TNFAIP6, TNFRSF11A, TNFSF11, TNFSF18, TREM1, TRPM2, TRPM4, TRPV4, VEGFA, VEGFB, VEGFC, VEGFD, WNK1, WNT5A, XCL1, ZNF580

Gene set: GOBP_LEUKOCYTE_CHEMOTAXIS
leukocyte chemotaxis
Exact source: GO:0030595
